Gene list: white matter of cerebellar vermis
Species: Mus musculus (genes given as human orthologs)
Database: Harmonizome dataset Allen Brain Atlas Adult Mouse Brain Tissue Gene Expression Profiles
Set type: tissue
Association: gene-tissue associations by differential expression of gene across tissues
Measurement: gene expression by in situ hybridization

High expression (969):
MAPKBP1, CBLL1, PROP1, KNDC1, EHD2, COXFA4L2, ZNF787, ATXN7, KRABD3, COMMD2, CLCA4, ACOT2, SAXO5, PCDHGB2, LOC100132146, PES1, FCGBP, CADM3, KMT2A, NPAS3, ZNF142, ZRANB1, LIN28A, DPF3, TMEM201,
EN2, UBN2, PPFIA1, TAF1C, CDKN1B, OR7A17, ZNF526, MAZ, PTPRA, CNTN6, THAP12, RPTOR, MRTFB, LCP2, CCDC28B, RPRD1B, RBL2, ST8SIA5, NEXN, APPL2, CD248, GRIA4, PI16, MTCL1, KCNN3,
CATSPER1, CKMT2, SCNM1, SEC31B, CCNK, KRT76, ZNF775, INTS6, NR1I2, ITPRIPL2, FMC1, CEP120, RIMS1, SNRNP200, SMG1, UAP1L1, APH1B, CHN2, PRSS57, RIMS2, POGK, CCNT2, VAMP3, SPRY4, ZNF780B,
ZNF445, KCNIP4, YPEL2, TBX3, RELA, THRAP3, PPARGC1B, CERK, HCN4, VGLL1, RNF112, KCNT1, BTG1, NREP, HYLS1, PITPNM1, VWCE, JUP, KRT26, GRIK2, RUSC1, DRG2, TREML1, NFE2L3, PHC2,
PCP2, MIA3, ZNF394, ARHGAP5, BATF2, UBE2L3, CASQ2, TIMP4, ATP1B2, HNRNPL, SESTD1, CDC42BPA, CORO2B, OR1L8, PMM2, NEUROD1, SMARCD2, UBASH3B, GIT2, H4C16, SPRY3, LRRFIP1, ALPK2, DIPK2A, ABLIM1,
MTSS1, SAMD8, PIGG, GLI1, PSPC1, ETV1, ATN1, RELN, MYBPC1, RNF19B, ITGB1BP1, TSPAN11, KCNC1, GRM4, PIGS, ARHGEF37, MMP24, CRHR1, DYTN, PCDHAC2, ALS2, SKIC3, GPR180, ORAI3, PREX2,
SPTB, FMOD, FNBP1, B3GNT5, DUSP5, PAQR6, CABP4, PTPN22, ST8SIA2, LAMTOR3, RABEP1, DAO, ITGA2, IL16, CCL3L3, B3GALNT2, IMPDH1, PHACTR4, GSKIP, TATDN3, C1orf21, PDE5A, CNR1, SYNE1, DCUN1D5,
RO60, PRKG1, SLC1A6, SPATA4, PAGR1, OGG1, PRAG1, DIDO1, SMC3, EXPH5, MPP3, DGKD, PLEKHD1, TTLL5, TRPC3, POLR3K, PHF8, LOC100507656, GALNT13, PCSK6, GPR63, PEX13, CEP126, ERC1, GFY,
SLC9A3, SLC35E1, ZNF219, STRN3, PCED1A, PCDHGA9, DYNLT1, LHPP, NEUROD2, LGI4, PPP2R5B, SLC41A3, CBLN1, THSD7A, HOPX, KHNYN, MTCH2, PTPRZ1, MLLT6, ITCH, SVIL, PCBP4, SFXN5, PAXBP1, COL18A1,
GPR37L1, ZIC1, FOXP4, HIPK3, AQP4, PHF3, BLZF1, CALHM2, MAP3K14, INPP5E, STK17B, P2RX4, TOLLIP, SNRK, ARRB1, CBLN3, PTPRR, UGGT2, FAM107A, NAV2, ZNF687, DOCK9, HIPK2, LRIG1, SCRN1,
ASTN2, BPNT1, TMEM47, HSD11B1, KCNK10, FAM107B, PPP6R2, DAP, MOCOS, ATP2A3, B9D1, EIF4E2, SNAPC3, KCTD2, FOXK2, PTCHD4, FNIP2, SLC4A4, CHD8, NTM, DPP6, SELENON, FGF7, CALU, PHF2,
GDF10, OPN3, CHERP, SPOP, SAT1, HBEGF, UPF1, FAM78B, HERPUD2, FBXO24, PRIMPOL, RDH11, CHD7, S100A9, METRN, TMEM132A, EXTL2, LHX1, SNX17, TFCP2L1, SLC7A8, S100A4, ST3GAL2, CNPPD1, ZMIZ1,
CDIN1, HECTD4, CASR, SRD5A3, CEP76, GNG13, NFATC2, HOXC13, MAX, IBTK, SLC20A2, GDPD1, LOC390937, TEX261, ARHGAP20, G6PD, TMBIM1, RCOR2, DUSP10, WSCD2, CYTH3, PCDHGC3, INPP4A, CCNI, PROK2,
SLC7A7, EMC7, LCAT, IDE, PPDPF, PTPN9, LRRC20, STAC, OPA3, RMDN3, ASPH, FAM117A, PCGF2, GNA13, MRGPRX4, BRD10, KIT, JMJD1C, ATXN7L1, RGL3, PXN, STRIP2, ZDHHC14, AGTRAP, QRSL1,
SYNDIG1, ERVFRD-1, STK36, PLEKHO1, SYBU, DIPK1B, DGKZ, PRDM16, SIX2, SCN2B, ABCG1, RPS6KA1, PLXDC1, SLC22A4, MTUS1, TOP2B, PPP6R1, BCL6, CDC42EP4, TSPAN9, RNF43, KMT5A, CEP295NL, ZBTB46, ODF2,
CDH22, BCAR1, SKI, MAN2A2, CHGB, SFR1, TREH, TOB2, PIM1, NAT8B, CRTAM, BTBD3, PYCR1, OR10C1, ARHGEF39, IGFBP5, PTPN13, EDNRB, DNM3, PDE9A, HOMER3, PCDHGA8, CARD6, LURAP1, TJP2,
INPP5B, ARHGAP26, TMEM145, MRPS15, CDH15, GRID2, CCL13, TCF20, EFHB, EIF2AK2, SPHKAP, LALBA, GOLIM4, SLC35C1, SRRM4, GLDC, GLIPR1L2, C1QTNF12, POLR1B, VPS13B, BRPF1, SLC25A40, PDHX, PWWP2A, ARAP1,
KITLG, TMEM64, PATJ, AFF1, RICTOR, ARHGAP31, CNKSR3, THEM4, PLEKHG2, PLA2G7, COX17, ERRFI1, SPRR3, CA5B, PRPF38B, WNT3, GSAP, NALF1, PSD2, PEPD, KRT27, XRCC1, TMEM94, BICDL1, HERC3,
FCHSD1, ACSBG1, PC, CXCL14, FABP2, PIGK, GPR55, MADD, MYBPC3, NWD1, PTAR1, HIF3A, MAST1, VIM, IL7R, OR4E2, TMEM253, PDCL, ZFP36L1, ULK1, CDK16, A2M, CCR7, CDK17, TFIP11,
SMOX, MLPH, NOBOX, AASDH, SEPTIN2, TM6SF1, SYTL3, UQCR10, MRPL9, KCNA6, PEX10, TMEM41A, FGD3, SALL2, TXLNB, DEGS1, HDAC8, GRIN2C, GAREM2, RNF182, ADPRHL1, PDP2, WIZ, C20orf141, BOC,
SLC25A18, RADIL, ALOX5AP, PYGL, LRP8, CEP72, MYORG, RNH1, PALM, PHACTR3, WDR20, ITFG2, MS4A1, RFX4, SFXN4, HHEX, INTS12, PHF5A, ARFGAP1, ICMT, CELF4, ACKR1, HPCAL1, TNC, MGAT5,
NUP214, GFM2, TEX2, MRPS25, CHML, EEF1AKMT1, CAMKK2, ZIC2, TOMM40L, TMEM109, INTS11, LGR4, WDR38, DIPK1C, DACH1, RRP1B, PLPP6, UBL7, H1-0, FAR2, TAF9B, HK2, ZNF235, DCAF6, RPRD2,
FRS2, IL40, PKD2L2, ETFB, SLC1A3, STAP2, TRIM10, MEX3D, TRIM3, ACR, SLAIN2, STEAP2, AIFM3, PORCN, PIEZO1, AKT2, TCF15, DBNDD2, ZNF717, CDK5RAP2, LMX1A, FNDC5, PIK3CA, CALB2, MPEG1,
PLP2, RUNX1T1, PDE6H, EXOC6B, MESP2, DUS3L, LAPTM4B, IPO5, SLC66A2, MMP25, PSORS1C2, KIF13A, C1orf198, FSHR, GLI2, CDH18, PPP1R17, FURIN, TBKBP1, HEPACAM, SGMS1, TST, HCN3, DCK, PKP3,
MYO10, FOSL1, KATNB1, PLA2G2F, KY, KCNK13, GOLGA7B, CREG1, LIN7A, GID4, SLC30A5, RMND5A, CNDP2, TSPAN15, DVL3, SON, SERPINB9, PPM1B, PLXNB2, TPST2, SRGAP2, PAPPA2, TRIM29, PATL1, SPECC1,
PUM2, PAX2, TMEM243, TSPAN31, CYP4F12, WHRN, SELENOS, USP6NL, PRR29, TRMT13, CYP27A1, LXN, VGLL3, CAPN15, BHLHE23, PARP6, RPS6KB2, PCDHB8, ZEB1, APLP2, CKAP4, PELP1, CELSR1, PTPRM, SHANK3,
SEL1L3, THOC2, HCN1, TMEM202, PAX6, PPTC7, PLCH2, INPP5J, HEY2, SRL, PSCA, DMRTC2, ANGPTL6, INTU, KRT40, CEP85, HES3, DDX17, KLF3, SPSB1, MTMR4, SLC6A1, ELF3, MSS51, SLC4A5,
IGLON5, TUFM, TMEM89, ARFRP1, SMARCC2, SH3RF2, LMNB2, ZNF3, KCNG4, ZNF32, MRPL49, RGS8, ARHGAP33, SLC35D1, TMEM108, AKT1S1, PLTP, CRKL, MON1A, CA4, PHGDH, VPS37D, DTX1, NTN3, ATL2,
PJVK, ZNF521, GOPC, ITGA3, PPP1R16B, PBX1, KHSRP, RAD9A, LUZP2, GPR137C, DARS1, PHACTR2, LRCH1, SOX15, BNIP5, TM2D2, SRSF11, ZNF799, ANO6, FUNDC2, BZW2, HNRNPLL, GBF1, EML5, MAPKAPK2,
MICB, PTPRB, PIK3R3, KDM2B, CTHRC1, CIZ1, RAPGEFL1, WNK2, AVPR1A, LRRC71, ZBTB44, LVRN, SERINC2, SRI, TIPE2, PSEN2, CLCN1, CD9, AP1AR, PTPRC, TMEM225, MCC, DNAJC12, ZSCAN10, PAN2,
GPRC5C, GFOD1, SCFD1, PCDHGA6, FGFR2, HTRA1, CUL3, PCYOX1L, MYEF2, TMEM230, P2RY13, ATF7IP, HAS1, SLC7A10, SSC5D, NHERF1, GJA1, POLE4, RXYLT1, CIRSR, RAB21, INPP5A, SRRT, OR1S1, NYAP2,
SMC1A, PIN4, FOXA2, KRT16, CNBP, VPS9D1, HTR1B, SLC2A1, DIRAS2, NEURL1, SERPINB7, ABHD3, JRKL, SPIN4, CLDND1, TCHHL1, DNAJC3, CTBP2, ADAM11, LATS1, YIF1B, SAXO6, SAYSD1, TPP2, AMER3,
ATP4B, SH2B1, RHOT1, DFFB, GAREM1, MARCHF4, USP28, INCA1, HCFC1R1, PIKFYVE, TUBGCP4, SUZ12, SOCS5, HOXA3, SRCAP, MAVS, SHISA6, CNPY1, PIGT, SUN1, MIER1, NECTIN1, IER3, NTN1, SLC12A3,
PLA2G2E, IREB2, SERF2, KRT84, SEC61A1, MPZL1, UPK2, UNK, OR3A3, RIMS3, PNPLA3, LINGO3, NRG2, SCYL2, POFUT2, ARHGDIB, MRPL46, ARAP2, EBF1, LRRC63, HDAC10, MFAP3L, ZSWIM9, SLC24A4, ZNF12,
ZNF865, ZNF567, MLXIP, WASF3, NAAA, AIG1, UBTF, TMEM179B, NUMA1, NCAPD3, TFAP2B, PLCB3, RBPJL, FGF14, LHFPL3, F5, IGF1R, SLC29A4, PDCD2L, LDAH, TMEM174, TBC1D22B, C5orf15, AUTS2, SLC19A1,
DNHD1, KCNJ10, FXR2, ARL6IP6, TTC1, TBC1D4, TRMT9B, GID8, POLR3G, NFIC, THOC7, LOC101929469, ECE1, STXBP5L, FRMPD4, GTPBP10, PRM3, KLHL9, RAB5B, SLC9A5, MALT1, ADCY1, BTBD1, FOXO3, SYNE2,
HTR5A, PLA2G4D, NXT2, NLRP10, FREM1, PCDHGA3, RHOD, GOLPH3, SETD7, CXCR1, TFF1, CD70, ADAMTS4, SNED1, VASN, ST18, DBI, PVALB, NFE2, RAB43, INCENP, MXRA8, TCEAL7, WFDC5, GAL3ST3,
SMARCAL1, ZNF608, ROBO3, TUT4, ADAMTSL1, SYVN1, C20orf173, TMEM204, NUP153, COL27A1, COL5A1, EXOSC1, TMEM69, TIGD5, HSPA14, SEMA6D, SEC14L2, PPP2R2C, RAG2, VMAC, CSDC2, MOB4, MEGF10, CDCP1, ELOVL4,
NUP210L, PILRB, TERF2, PTCHD1, DNER, LHX9, ADGB, ANAPC11, DACT1, TRIL, AGFG2, SEPTIN3, FRRS1L, LATS2, ODR4, KAT6A, GRM1, SIAH2, CCDC137

Low expression (620):
KISS1, PRF1, HOXA4, MYOCD, TSPAN10, ZFP64, BARD1, ASXL3, CAV3, RFC4, CDC14B, ARPC1B, ZNF524, XPO7, CASP4, NUDT16, ARHGAP19, HTR2A, EVC, RBL1, SART1, KCNT2, BEND7, SFXN2, CD163,
ACOT12, FANCL, EPCAM, PGM2, TNFRSF19, PAOX, KLK9, P2RY12, GNG2, CHEK1, TGFB1I1, AHRR, TFPT, LRIT2, N4BP2L1, CD300LB, EXOSC2, ARFIP2, SH3GL3, PRG2, FMO1, LMAN1L, ANKRD17, DUSP26, CRNKL1,
ANGPT2, LRFN3, CYP8B1, IL34, FCER2, PDE1A, AURKC, GSTO2, CXCL13, RAB9A, PRPF38A, TWF2, FUCA2, KLHL5, GTF3C5, PDLIM7, CCN5, CD3E, NECTIN3, PUS10, ABCB7, LRRC25, ALOX12, APOA5, RBM19,
ARHGAP4, PNMT, GADL1, SSBP4, TRPC6, BCL2L2, PPP1R12A, ASIC3, CAPN6, ARR3, DR1, UGT2A1, CCN3, MRNIP, PSMB8, RPS19, PTH2R, STRIP1, MED7, PCGF6, TEKT3, BPIFB3, ADCK5, HTR1A, NVL,
GRIN2B, PAK3, FERMT1, TRRAP, C9orf43, MEMO1, ARPC1A, TXNRD2, ASIC4, ASPDH, NOL3, F8, WNT2, SERPINB13, LEF1, GDF5, AMACR, RPS28, RALGPS2, SSH3, POMGNT2, NME3, TERF1, SNX11, PARVG,
GALNS, SNAPC1, CIAO3, CIB2, DLX6, SLC17A8, CALCRL, RPS23, NARS2, CRTAC1, PECR, FRAT1, STK32C, ATXN7L3B, CSMD1, MIMS2, RSU1, GALNT16, POLR2K, XPO1, C3orf52, DSC2, ALX3, CD86, POU2F2,
ZC3H14, ARHGEF16, CNNM3, CSNK1E, LINGO1, MTERF4, CST5, MTIF2, EIPR1, UTP4, PSMA7, MATCAP2, ENTPD1, PRICKLE2, MLLT11, USP11, RALBP1, KDM4B, ACCS, RASSF7, IFITM3, B3GALNT1, MC4R, GRPR, FTSJ3,
CDC14A, PEX12, STMN1, ARHGDIA, AFG1L, NPHP1, TIPIN, BMP4, FHL5, CARM1, F2RL2, FOXM1, PHKA2, IL18BP, PRPF3, VPS54, KCNB1, SLC6A7, ADRB1, PRR15L, POLR1H, LANCL2, HSPA13, HS6ST3, NECAB2,
ATP1B4, CCDC28A, TUBA1B, AGBL3, DEDD, CEP63, RPS27L, ZNF189, WDR47, SENP7, PLD3, AURKA, BNIP3L, DDHD1, SYN1, KLHL21, CD5, PLD4, GGA2, RPS21, GABRB1, CD300C, ARPP21, NUDT15, CCNB3,
RPL5, ZFP42, MIXL1, MACIR, HCAR1, PPARA, PRDM1, SWI5, ARF6, TANGO2, ZNF250, GABRB3, MSLN, NPY1R, RIMBP2, EIF4ENIF1, RIOK3, HACE1, ADD1, NECAB1, FGR, TLX1, KCTD4, EXOSC7, HSD17B13,
OBI1, TMC1, CDRT4, CACNB1, CALHM5, CYB5B, CYP1A1, ABHD17C, WDR1, BATF3, TRPC4, AASDHPPT, KCNV2, TRO, B4GALT3, CCN4, SERPINA10, G3BP2, KEL, SMURF1, HAO2, CMTR1, TSEN34, DYNLL1, CDC42EP2,
C19orf44, SPDEF, CHMP1A, WDR12, TAF9, IL20RB, OR8H1, RGS4, SLX9, SLC1A1, NUCB2, MFAP2, WDR74, RAB27B, VIP, TSPO2, SDS, FABP5, ATG2B, ARMC12, NHLH1, GCK, ENAH, GPRASP3, ADAMTS19,
ACTL6B, UNC119, XXYLT1, KCNA5, LIME1, HINT2, ASPHD2, UNC45A, ALDH1B1, NCK2, WDR91, ULK3, AK5, ERBB4, ARHGEF25, THBS3, TP53INP1, GPER1, TMC6, TMEM179, GIMAP8, ARF5, PPFIA3, RPL8, BTRC,
MCM7, CMPK1, DDI2, CRABP1, PLA2G6, DKK3, CAAP1, DNAJC13, NLE1, C1orf185, DNAJC8, TMEM248, KEAP1, ASCL2, AMHR2, MAP1S, TRA2B, VSNL1, HNMT, HNRNPD, AMOTL1, PLK4, CPNE6, NT5C, KCNIP2,
NUDCD3, PPIA, IFT70A, BMAL2, EVI2B, DOCK2, DRC3, ALPK1, MATK, PLSCR1, COMT, PNLIPRP2, TCTN3, DMTN, HMGB4, RHBDD2, FDFT1, GPR82, CFAP418, CNN1, GPR85, IFIT1B, ALDOB, CD2BP2, MTERF2,
RCC1, UBE2E3, DSG1, RPL23, GPC1, ATP11B, TBC1D14, NKAPD1, RPS15, NR0B1, GABRG3, ADAT1, KLHL10, FAM3C, PRKAR2B, PTF1A, AP1S1, HES5, FAM120C, SNTG1, VPS28, SERPINI2, DCXR, YBEY, LCN2,
BDNF, DEPDC1B, CENPB, PPP1R35, SHQ1, NOP56, CARTPT, HSP90AB1, GBX1, IFT74, TMEM175, RBM6, NMT1, NEIL2, PRKAR1B, ARHGAP27, AKAP1, CACNA1H, AADAT, PSME1, MINAR2, SND1, MUC15, MYPN, WDR11,
IFT56, C1D, PRELID1, RBMX2, TMEM160, CLTA, MSL3, ANXA13, GABRA4, SCOC, CAMTA1, MBD3L1, DHX30, RXFP3, LINS1, PACS1, CCDC32, SATB1, S100PBP, NDUFB9, C18ORF21, MYH11, DDX42, CLEC1A, PTPN11,
TRMT6, S100A10, HP1BP3, TMEM131L, CYP4F22, EZH1, ANKRD46, FAM171B, HOOK2, SMC5, SLC22A1, EVL, FBP2, ITGA2B, ENTPD5, CPLANE1, WT1, SLCO1A2, BNC1, PTPRN, LMBRD1, ZFYVE19, PNLIP, DDX39A, ZMYND15,
KCNJ2, DPF1, ACP2, YME1L1, FBXO22, CYP3A5, DNAJB9, TRAK2, CHIC2, GNL1, GABRR1, CYP51A1, CNOT10, RALYL, FBXO45, ASB15, HOXB4, MTMR10, AKAP3, PADI6, BCL2L10, ASAH1, MPO, CCL4, TGIF2LX,
ZXDC, CDH8, WDR4, SAA2-SAA4, SEC61A2, CA3, INSYN2A, CWC25, CHRNA2, HRAS, TSLIG3C, ITGA10, WDR45, CREB5, CPA4, DBNL, FZD6, AP2A2, SINHCAF, NLRX1, CST7, BID, C1orf54, RPAP3, BORCS5,
LRRC7, DENND4A, RPS6KA4, EPM2AIP1, ANKRD10, CATSPERZ, PIK3R5, CNTNAP2, PSMD3, PAM, TFR2, ARID3B, RRP7A, TCAF1, TOR1AIP2, STXBP6, AP2S1, OR2T1, LYRM2, PCDHA9, KANSL2, CHCHD6, ACP7, CREBRF, IL18R1,
TUBG2, NFRKB, KISS1R, RSAD1, PARD6B, CDK9, CCDC15, MATN4, RAB6A, GSTM3, LRRC45, PGRMC1, AGER, TOMM20, TCEA2, ZNF773, MAP2K2, NIPAL2, GFPT2, CARD11, RSPH4A, IL27, STRA8, SMPD3, THAP4,
PRDM9, GTF2H3, NOP16, PPAN, TENT5A, ADAM29, ACO1, BCL11B, LTA4H, RGS18, FGFBP1, LHFPL2, SH3BP5L, CPNE5, SPATA24, CDKN2C, BICDL2, CUTC, VPS35, N4BP2L2, HGD, CBX5, YY1, BRINP3, VIT,
WNT5A, GET4, ABCD1, VPS11, UCHL1, SUMO1, COA3, COX7A2L, QRFPR, UTP15, PRRC1, CHST1, HNF4A, RPL27A, ZNF410, MYCBP2, NTPCR, SLC22A17, LTO1, GABRA3
